Organism: Homo sapiens
Source: Enrichr library Rare Diseases GeneRIF ARCHS4 Predictions
Set type: genes associated with a disease
Resource: https://www.ncbi.nlm.nih.gov/gene/about-generif

Genes (200):
LARP1, TRIM28, INPPL1, U2AF2, RCC1, SLC39A7, FLNA, LMNB1, EIF4G1, PRKDC, PRPF19, ACTN4, RANGAP1, ESPL1, EIF3A, INTS1, SCAF1, RFWD3, EIF5A, MYBBP1A, SEC16A, SEPTIN9, TRRAP, EEF2, ABCC1,
INCENP, DHX38, NOP9, FUBP3, ILF3, HNRNPU, ACTN1, TRAF7, BLTP2, E2F1, PSMD3, GATAD2A, CPSF7, NACC1, ANKRD52, MLEC, PTBP1, HIRA, ATP13A3, SENP3, PHRF1, KHSRP, GCN1, MYH9, NCAPD2,
PSMD2, ZDHHC5, CANX, NPLOC4, HUWE1, UBR4, CNOT1, IPO7, CLUH, MOGS, TMPO, PES1, SRRT, SLC1A5, IRAK1, HDGF, TAOK2, STIP1, SURF4, POLD1, CHD4, KDM5C, ZNF598, FOXM1, LMNB2,
MAPKAPK2, SEC61A1, ERF, SZRD1, PRPF8, ALYREF, KIFC1, WDR5, HCFC1, NAA50, NUP205, POM121, DHX9, ETF1, NSUN2, ACIN1, LONP1, NCAPD3, CAD, HEATR1, RAVER1, HNRNPAB, WDR1, HNRNPL, TAF15,
GTF3C1, UBE2Z, TRIP12, DDX54, CLTC, AHCY, LRRC59, APH1A, SPINDOC, SMG5, NCAPG2, TPX2, RAD23B, NEMP1, MYBL2, SF3B3, AKT1, XPOT, PRRC2A, FAM120A, NUP188, HYOU1, EIF3B, SMARCD2, SUPT6H,
CARM1, PIP5K1A, MTA2, CHERP, TFDP1, MKI67, TRAPPC10, SND1, SPAG5, PI4K2B, NFKB2, DAZAP1, SERBP1, RACGAP1, ISY1-RAB43, VCP, SMPD4, TCF19, SRSF1, UBP1, SNRNP200, PIEZO1, HNRNPF, NOP14, YBX1,
PKM, MYOF, PTPN11, TRIM25, PTPN1, NUP98, POLR2A, SMC4, NUP153, MCM4, PCNX3, TPM4, NIBAN2, RCC2, VARS1, CHPF2, ATAD3A, CDCA5, AKT1S1, SSRP1, FLII, CMTR1, MCM2, HNRNPUL1, DDX21,
PPM1G, TOPBP1, SLC4A2, KPNB1, SART1, ATAD2, CALR, UPF1, ABL1, HDLBP, CCAR2, DIAPH1, PABPC4, DHX37, HMGXB3, UBTF, EIF4H, UBE3C, CNOT3, RAB35, ARHGAP11A, GANAB, SLC7A1, PRC1, ATXN2L

Gene list: Radiation induced cancer
